Compound: 5-METHOXYTRYPTAMINE
Species: Homo sapiens
Database: DSigDB
Evidence: text mining of abstracts

Genes named with it (1):
- HTR4 (5-hydroxytryptamine receptor 4): PMID 20299822, 23741451, 24324783, 24330075, 22640220
